fatty acid elongation (GO:0030497)
Caenorhabditis elegans, WormEnrichr library GO Biological Process AutoRIF Predicted zscore

Set type: genes predicted for the term from their co-expression with genes already linked to it

Genes (200):
acl-8, T05E12.6, tald-1, mccc-1, T21C9.6, smp-2, daf-36, tre-2, lec-6, mdh-1, fshr-1, pmp-5, vha-6, ptr-24, zmp-4, C31H5.6, let-754, Y32F6A.4, pas-4, C05D12.3, rps-3A, app-1, nrf-6, gpdh-3, pfas-1,
fat-6, gcst-1, del-6, spl-1, kat-1, papl-1, scav-1, pod-2, snx-3, pges-2, F44E7.4, pdhb-1, hxk-2, tufm-2, clec-160, gsy-1, ugt-17, elo-3, oatr-1, fat-2, Y7A5A.1, C32F10.8, gba-1, K02D10.1, atic-1,
aagr-2, Y43C5A.2, ZK1320.3, sptl-1, tmem-135, acs-5, pes-9, bckd-1B, tars-1, ZK1320.9, clec-63, acox-1.4, Y37D8A.2, Y51F10.7, F38B6.4, ech-7, nspg-7.1, R31.2, rme-1, tsn-1, enol-1, elo-1, fars-1, got-2.2, erfa-3,
fard-1, dhs-3, hpo-34, ivd-1, ads-1, T04A8.7, alh-1, kars-1, pgk-1, kola-2, pmt-1, pgp-3, mop-25.1, pgm-2, rps-4, dlat-1, gdh-1, R09H10.5, gst-27, nmrk-1, nspg-6, ptpn-22, pph-5, acs-19, T25B9.9,
ent-7, far-8, ges-1, Y73B6BL.31, ipgm-1, dhcr-24, cct-6, acl-7, Y37E3.17, prel-3, strt-10, pqn-52, mel-32, exc-15, tpi-1, F28H7.3, F35C8.5, cgt-2, bcat-1, aco-2, asp-5, pcp-3, phb-1, pas-1, mdh-2,
clec-56, mars-1, tkt-1, T28F3.8, ilys-5, ogdh-1, mct-3, ltah-1.2, srdh-1, rhr-1, hrg-11.3, adsl-1, pcp-1, elo-2, bre-3, F56F10.1, fce-1, H06H21.8, elo-6, kola-5, cpl-1, T10F2.2, Y69A2AR.18, eelo-2, glt-1,
cct-2, rps-11, hacd-1, C23H3.2, dpf-5, tomm-70, asp-3, C05D2.8, unc-27, ctsa-3.1, atad-3, nep-22, ola-1, bas-1, abhd-3.2, ndg-4, ech-5, fat-4, nspg-13, cept-1, ahcy-1, cpr-6, ppm-1.A, dlst-1, T21H3.1,
lbp-6, nstp-2, gta-1, pgm-1, F25B5.3, erfa-1, ttr-46, acs-1, sptl-3, eppl-1, cpr-4, aagr-1, gldc-1, erm-1, pas-7, R10H10.3, K12H4.7, klf-1, asp-2, haao-1, pdhk-2, ldp-1, lys-8, pmt-2, C49A9.2
